Organism: Homo sapiens
Source: ChEA3 tissue library, urinary
Content: genes co-expressed with the factor in samples of this tissue

Co-expressed genes (300):
ZNF7, FBXL20, FUT2BP, SPRYD4, AC009967.3, RP11-229P13.2, SPACA7, DZANK1, PLCXD1, YIPF4, HEATR9, ZNF713, PCBD2, AC010287.1, AC005176.2, AGO3, IDO2, FANCD2OS, GABPB2, TSPAN10, TYW5, TAS2R3, RPL7AP65, PLA2G2C, DAPK2,
ZBTB25, LY6G5B, MYL10, HIF1AN, NBR2, RP11-606M12.1, GATD1, ZNF599, MDM4, AC110926.4, RP11-34P1.1, AL360294.1, ZBTB8A, IZUMO1, SLC35E3, GCNA, NPAP1P3, RP11-333E13.4, BTBD18, ING5, WDR73, HMGB3P21, CHST12, POMT2, ORAI2,
ANKLE2, TNFRSF9, METTL2B, IAPP, CYB561A3, RPP14, HEMK1, C9orf85, AC068044.1, YWHAQP5, AP006285.1, AP006285.2, NRDE2, ZNF136, TERB2, DUSP28, NOL9, ZNF101, SMAD2, RBM23, DDX17, C15orf40, C2orf80, PNLIPP1, KLK10,
PDILT, TSLIG1, GATAD1, ZNF766, NOTO, STMND1, SPATA31C1, DRC8, ZNF445, TMC1, RPS20P22, CA5A, XXBAC-BCX105G6.12, PBOV1, PSPN, OPA3, RP11-449H3.1, FCAR, RP11-648O15.1, ARHGAP42P5, ARPIN, MTPAP, HMGB1P39, MAGEB10, EIF3EP2,
SCAND2P, GCM1, RP5-859M6.1, PRR27, ZNF557, VENTXP4, PMCHL1, BTBD10P2, CTD-2245F17.3, TVP23C, RP11-347J14.4, LAT2, AP1M1, ZNF431, AC108925.1, GMEB1, ZNF382, UBE2L5, RP11-1016B18.1, RPL30P11, NCBP3, EXD1, FAM131A, AMD1P4, EXOSC6,
TRAPPC2, MPV17L, KCNK6, RILPL1, MTCO1P15, PRAM1, RP11-266I3.1, RP4-675G8.3, MARCHF9, IL40, LRIG2, LY6G5C, TMEM67, TRIM73, VTI1A, IRGQ, NDUFB4P8, COX6B2, RP11-791G16.2, AC006509.7, ARHGAP42P4, BCAS4, CABP4, RP11-820K3.3, AC007325.1,
FBXO43, FAM177A1, SETDB2, TM2D1, PEX26, GPN2, RP11-597G23.1, STKLD1, ZNF383, KRT8P29, ST3GAL2, AC073551.1, CENATAC, MILR1, RPL7AP2, C17orf75, BPIFB5P, ESCO1, AP5S1, RPS6P20, PCSK7, TRIM72, APOF, PHC3, SLC36A3,
AC111200.2, TRAPPC5, EPB41L4A, ZNF891, C3orf70, AC092933.4, TSSK4, TCEANC, HSCB, TLCD2, TRIM59, MAST1, TMEM68, MED28, RSPH10B2, FAM227A, PPP1R27, GP1BA, AACS, NEK9, OR1AB1P, GFI1B, POLR2J3, MSS51, PCDH11X,
RP11-444E17.6, ITGA2B, ABCB9, NANOG, PROSER3, ETF1P2, TRPV1, LRRC36, TBXA2R, GTF2IRD2, TMPRSS7, RP11-44D5.1, ASB16, KLHDC4, ARL5C, MRLN, ZDHHC24, COG8, AC105339.1, FLCN, DNM1P38, LINC02210, RAD51D, MORN3, RSPH3,
KCNJ14, FTLP10, BTN2A3P, TRMT10B, PRXL2C, GREB1, CCDC38, NT5DC3, UBE2Q2P2, RP11-286N22.8, RP5-961K14.2, RP11-1348G14.1, RPL10AP1, SRMP2, ZNF70, RPL21P135, TRPC5, SLC60A2, DNAJC5B, ART3, VTI1BP4, VHLL, CICP23, HERC2, AC016712.1,
CYP4F30P, RP11-395P16.1, UBE2V2, THAP6, EPHA10, HINFP, ATP8A2P2, RPS18P13, COX18, SMIM7, SPATA21, TOR1AIP2, TSLIG3C, TRAF3IP2, RP4-800G7.2, EMC3-AS1, EPN1, ADGRD2, IMMP1L, SSU72, ATP6V0A2, MED17, CEP19, KIAA1958, SLFNL1,
MTND4P30, PANO1, NPAP1P2, MTND2P12, CERS5, SAR1B, DPPA2P2, ZNF763, ISLR2, TAF8, PSTK, TMEM192, RBM28, IZUMO2, MAPKAPK5, CRCP, RP11-430G17.1, RP1-258N20.3, PSMD10P2, HAMP, AKR1D1, C3orf62, RP11-9E13.4, CA6, P2RX5-TAX1BP3

Transcription factor: ZNF789 (zinc finger protein 789)
